Organism: Mus musculus
Source: Gene Ontology annotations
Aspect: biological process
Evidence codes: IDA direct assay; IEA electronic annotation; IMP mutant phenotype; ISO sequence orthology

Genes annotated directly (5):
- Dusp10 (dual specificity phosphatase 10): acts upstream of or within, IDA PMID:23874687
- Fto (FTO alpha-ketoglutarate dependent dioxygenase): involved in, IEA; ISO
- Lep (leptin): involved in, IDA PMID:20620997
- Mtor (mechanistic target of rapamycin kinase): involved in, ISO
- Sirt1 (sirtuin 1): involved in, IMP PMID:20620997

Further genes annotated to more specific terms (23):
- Cbx4 (chromobox 4)
- Hnrnpu (heterogeneous nuclear ribonucleoprotein U)
- Slc7a10 (solute carrier family 7 (cationic amino acid transporter, y+ system), member 10)
- Metrnl
- Tfe3 (transcription factor E3)
- Bmp7 (bone morphogenetic protein 7)
- Zbtb7b (zinc finger and BTB domain containing 7B)
- Ptgs2 (prostaglandin-endoperoxide synthase 2)
- Six1 (sine oculis-related homeobox 1)
- Napepld (N-acyl phosphatidylethanolamine phospholipase D)
- St6gal1 (beta galactoside alpha 2,6 sialyltransferase 1)
- Sox13 (SRY (sex determining region Y)-box 13)
- Flcn (folliculin)
- Prdm16 (PR domain containing 16)
- Ffar4 (free fatty acid receptor 4)
- Pim1 (Pim1, proto-oncogene, serine/threonine kinase)
- Pin1 (peptidyl-prolyl cis/trans isomerase, NIMA-interacting 1)
- Mecom (MDS1 and EVI1 complex locus)
- Fndc5 (fibronectin type III domain containing 5)
- Rreb1 (ras responsive element binding protein 1)
- Vstm2a (V-set and transmembrane domain containing 2A)
- Mapk14 (mitogen-activated protein kinase 14)
- Trpv4 (transient receptor potential cation channel, subfamily V, member 4)

GO term: regulation of brown fat cell differentiation
Any process that modulates the rate, frequency, or extent of brown fat cell differentiation. Brown fat cell differentiation is the process in which a relatively unspecialized cell acquires specialized features of a brown adipocyte, an animal connective tissue cell involved in adaptive thermogenesis. Brown adipocytes contain multiple small droplets of triglycerides and a high number of mitochondria.
Identifier: GO:0090335
Parent terms: is a regulation of fat cell differentiation
Regulates: regulates brown fat cell differentiation
Child terms with annotated genes: positive regulation of brown fat cell differentiation (18); negative regulation of brown fat cell differentiation (5)
